# inositol-3,4,5,6-tetrakisphosphate 1-kinase activity

Organism: Homo sapiens
Source: Gene Ontology annotations
Aspect: molecular function
Evidence codes: EXP inferred from experiment; IBA biological aspect of ancestor; IEA electronic annotation

Catalysis of the reaction: 1D-myo-inositol 3,4,5,6-tetrakisphosphate + ATP = 1D-myo-inositol 1,3,4,5,6-pentakisphosphate + ADP + H+.

Genes annotated directly (1):
- ITPK1 (inositol-tetrakisphosphate 1-kinase): enables, EXP PMID:11042108; EXP PMID:15762844; EXP PMID:17616525; EXP PMID:8662638; 2 more

Identifier: GO:0047325
Synonyms: inositol 3,4,5,6-tetrakisphosphate 1-kinase activity
Parent terms: is a inositol tetrakisphosphate kinase activity
